CTD Gene-Disease Associations
Organism: Homo sapiens
Source: Harmonizome
Disease-gene interactions from manually curated literature

## Renpenning syndrome 1
Genes: PQBP1

## Vesicoureteral Reflux 2
Genes: ROBO2

## Retinitis Pigmentosa 33
Genes: SNRNP200

## Marshall syndrome
Genes: COL11A1

## Pituitary Apoplexy
Genes: CRH

## Hyperoxaluria
Increased excretion of oxalates in the urine. (Human Phenotype Ontology, HP_0003159)
Genes: NFKB1, CCL2, CCL5, SLC26A1, IL6

## Viremia
An infection that has as part virus particles located in the blood. (Infectious Disease Ontology, IDO_0000505)
Genes: IFNA2

## Scurvy
OMIM mapping confirmed by DO. [SN]. (Human Disease Ontology, DOID_13724)
Genes: GULOP

## Fractures, Closed
Genes: CYSLTR1, ALOX5

## Retinitis Pigmentosa 11
Genes: PRPF31

## Pseudoachondroplasia
An osteochondrodysplasia that has_material_basis_in mutations in the COMP gene which results_in short limb dwarfism. (Human Disease Ontology, DOID_0080047)
Genes: COMP

## Leishmaniasis, Mucocutaneous
Genes: IFNG

## Retinitis Pigmentosa 17
Genes: CA4

## Porokeratosis punctata palmaris et plantaris
Genes: POROK2

## HYPERPHENYLALANINEMIA, BH4-DEFICIENT, C
Genes: QDPR

## Hamartoma
A disordered proliferation of mature tissues that is native to the site of origin - eg, exostoses, nevi and soft tissue hamartomas. Although most hamartomas are benign, some histologic subtypes - eg, neuromuscular hamartoma, may proliferate aggressively such as mesenchymal cystic hamartoma, Sclerosing epithelial hamartoma, Sclerosing metanephric hamartoma. (Human Phenotype Ontology, HP_0010566)
Genes: CYP1A1, FLCN

## Unverricht-Lundborg Syndrome
OMIM mapping confirmed by DO. [LS]. (Human Disease Ontology, DOID_3535)
Genes: CSTB

## RETINITIS PIGMENTOSA 56
Genes: IMPG2

## Otosclerosis 7
Genes: OTSC7

## Otosclerosis 3
Genes: OTSC3

## Brugada Syndrome 3
Genes: CACNA1C

## Peutz-Jeghers Syndrome
OMIM mapping confirmed by DO. [SN]. (Human Disease Ontology, DOID_3852)
Genes: DEFA5, STK11

## Noonan Syndrome 5
Genes: RAF1

## Turner Syndrome
No OMIM mapping, confirmed by DO. [LS]. (Human Disease Ontology, DOID_3491)
Genes: GH1

## Labor Pain
Genes: OPRM1, OPRK1

## Leiomyoma, Epithelioid
Genes: COL4A6, COL4A5

## Exudative Vitreoretinopathy 4
Genes: LRP5

## Leukemic Infiltration
Genes: BUB1B, IL12A

## Simpson-Golabi-Behmel syndrome
An X-linked disease characterized by pre- and postnatal overgrowth and craniofacial, skeletal, cardiac and renal abnormalities. (Human Disease Ontology, DOID_0060248)
Genes: GPC3, RETSAT

## Ataxia Telangiectasia
OMIM mapping confirmed by DO. [SN]. (Human Disease Ontology, DOID_12704)
Genes: ATM

